# g-protein coupled purinergic nucleotide receptor activity

Organism: Homo sapiens
Source: Harmonizome dataset GO Molecular Function Annotations
Set type: molecular function
Association: gene-molecular function associations from curated gene annotations
Measurement: association by literature curation

Combining with a purine nucleotide and transmitting the signal across the membrane by activating an associated G-protein; promotes the exchange of GDP for GTP on the alpha subunit of a heterotrimeric G-protein complex. (Gene Ontology, GO_0045028)

Genes (14):
- P2RY10 (P2Y receptor family member 10)
- PTAFR (platelet activating factor receptor)
- GPR34 (G protein-coupled receptor 34)
- P2RY8 (P2Y receptor family member 8)
- P2RY14 (purinergic receptor P2Y14)
- P2RY12 (purinergic receptor P2Y12)
- P2RY11 (purinergic receptor P2Y11)
- GPR87 (G protein-coupled receptor 87)
- P2RY1 (purinergic receptor P2Y1)
- GPR171 (G protein-coupled receptor 171)
- P2RY2 (purinergic receptor P2Y2)
- P2RY4 (pyrimidinergic receptor P2Y4)
- P2RY6 (pyrimidinergic receptor P2Y6)
- P2RY13 (purinergic receptor P2Y13)

Link: http://amigo.geneontology.org/amigo/term/GO:0045028
